Gene list: TG(16:0/o-18:0/20:2n6)
Species: Homo sapiens
Database: Harmonizome dataset HMDB Metabolites of Enzymes
Link: http://www.hmdb.ca/metabolites/HMDB44656
Set type: metabolite
Association: protein-metabolite associations by manual literature curation
Measurement: association by literature curation

Genes (34):
APOA1, APOA4, APOA5, APOB, APOC3, APOE, CD36, CEL, CES1, CETP, CPT1A, CPT1B, CPT2, DGAT1, DGAT2, LIPA, LIPC, LIPE, LIPF, LIPG, LPL, MGLL, MOGAT1, MOGAT2, MOGAT3,
MTTP, P4HB, PLB1, PNLIP, PNLIPRP1, PNLIPRP2, PNPLA3, PNPLA4, SLC27A1
